Organism: Mus musculus
Source: DIANA-TarBase v9

Targets supported by HITS-CLIP (14):
Cds2, Ints8, Diaph1, Prpf8, Hectd4, Ppp1cb, Atxn1l, Rab2a, Klhdc3, Topors, Slfn2, Cpne3, Clec2d, Iffo2

microRNA: mmu-miR-6539
